# CAGGUGU

Organism: Homo sapiens
Source: miEAA, miRBase Seed family mature

microRNAs (1):
hsa-miR-3934-5p
